Organism: Danio rerio
Source: Alliance of Genome Resources disease annotations
Evidence codes: IEA electronic annotation

Associated genes (4):
- igf1 (insulin like growth factor 1): marker via orthology, IEA based on IGF1 (Hsa)
- igfbp3 (insulin like growth factor binding protein 3): implicated via orthology, IEA based on IGFBP3 (Hsa)
- vdra (vitamin D receptor a): implicated via orthology, IEA based on VDR (Hsa)
- vdrb (vitamin D receptor b): implicated via orthology, IEA based on VDR (Hsa)

Disease: Turner syndrome
A gonadal dysgenesis that is characterized by short stature and early loss of ovarian function resulting from ovarian hypofunction or premature ovarian failure and has material basis in one missing or structurally altered X chromosome.
Identifier: DOID:3491
Synonyms: Bonnevie Ullrich syndrome; Gonadal Dysgenesis, 45,X; gonadal dysgenesis - Turner; karyotype 45, X; Monosomy X; monosomy X syndrome
Parent terms: is a gonadal dysgenesis; is a congenital heart disease; is a syndrome; is a Sex Chromosome Disorders of Sex Development
